Set: Golgi organization (GO:0007030)
Species: Caenorhabditis elegans
Database: WormEnrichr library GO Biological Process AutoRIF Predicted zscore
Set type: genes predicted for the term from their co-expression with genes already linked to it

Genes (200):
aagr-4, ace-2, acn-1, acs-20, acy-3, agef-1, alh-3, apa-2, bli-3, blmp-1, bus-5, C01B10.11, C09F9.2, C14B9.2, C14H10.3, C34C6.3, C34F6.1, C34F6.10, C36B1.9, C45G7.13, cdh-1, cdh-10, cdh-12, cdh-5, cfh-1,
clec-180, col-17, cpna-2, cst-2, cyp-42A1, D1054.9, daf-2, daf-8, dapk-1, dec-7, dep-1, dig-1, dnbp-1, dpf-1, dpy-18, dpy-20, dpy-8, dre-1, dys-1, eat-17, egl-15, egl-19, epg-3, epg-5, epi-1,
eps-8, esyt-2, F01D5.6, F01G10.10, F07A11.4, F13D11.4, F13D2.1, F21C10.7, F22B7.1, F23H12.5, F30H5.3, F39C12.1, F46B6.6, F49E10.2, F55H12.3, F56D3.1, F59E12.16, fasn-1, fkb-3, fln-2, gbf-1, gck-4, gei-1, gldi-9, golg-4,
gon-1, gon-2, grd-1, grh-1, gtnt-16, H03E18.1, H42K12.3, hecd-1, hgap-2, hir-1, hum-6, idpp-1, igcm-1, itx-1, jac-1, K02F3.2, K08E7.5, K09A9.6, kcc-1, klp-4, let-805, lgc-22, lgx-1, lrp-1, lrp-2,
madf-5, maph-1.1, mboa-1, mca-3, mlt-10, mlt-8, mlt-9, mltn-13, mltn-3, mua-3, myrf-1, nas-15, nas-37, nep-2, nhr-119, nhr-41, nhx-8, nhx-9, noah-1, nra-4, oac-46, osr-1, pan-1, par-1, pat-2,
pes-7, pezo-1, phy-2, pld-1, plx-1, ppk-3, prmn-1, ptc-3, ptp-3, ptr-1, ptr-11, ptr-14, ptr-15, ptr-16, ptr-18, ptr-19, ptr-21, qua-1, R148.3, rbc-1, rig-6, rml-4, rpm-1, sec-24.1, sel-2,
shn-1, slo-1, smp-2, sqt-1, sqt-2, srf-3, subs-4, sups-1, syg-1, T03D8.6, T04B8.5, T08G2.2, T19B10.5, T22F7.3, T23F2.2, T26C5.2, T27A10.6, T28C6.7, tftc-1, tln-1, tmem-24, trpp-8, tub-2, unc-44, unc-52,
unc-53, unc-68, unc-73, unc-82, uso-1, vab-10, vab-19, vps-50, W05B2.2, wdfy-3, wdr-62, Y34B4A.10, Y38H8A.1, Y43F4A.1, Y65B4BL.1, Y71G12B.25, Y73E7A.8, Y75B8A.13, ZC123.1, ZC506.1, ZC84.1, ZK1025.2, ZK1025.3, ZK1025.8, zoo-1
